Organism: Mus musculus
Source: miEAA, TransmiR Transcription factors precursor

microRNAs (31):
mmu-mir-6376, mmu-mir-7015, mmu-mir-6987, mmu-mir-7066, mmu-mir-6994, mmu-mir-350, mmu-mir-693, mmu-mir-1839, mmu-mir-8107, mmu-mir-688, mmu-mir-664, mmu-mir-3086, mmu-mir-1934, mmu-mir-7030, mmu-mir-6946, mmu-mir-719, mmu-mir-7051, mmu-mir-343, mmu-mir-3077, mmu-mir-6911, mmu-mir-1894, mmu-mir-151, mmu-mir-6990, mmu-mir-1843b, mmu-mir-678,
mmu-mir-3057, mmu-mir-491, mmu-mir-7081, mmu-mir-7068, mmu-mir-1946b, mmu-mir-7048

microRNA set: Auts2
